Disease: olivopontocerebellar atrophy
Species: Homo sapiens
Database: Alliance of Genome Resources disease annotations
Description: A neurodegenerative disease that is characterized by progressive cerebellar ataxia, leading to clumsiness in body movements, veering from midline when walking, wide-based stance, and falls without signs of paralysis or weakness and has material basis in expansion of CAG triplet repeats (glutamine) resulting in degeneration of neuron in the cerebellum, pons and inferior olives.
Identifier: DOID:14784
Synonyms: Dejerine Thomas syndrome; familial olivopontocerebellar atrophies; Familial Olivopontocerebellar Atrophy; Idiopathic Olivopontocerebellar Atrophies; Idiopathic Olivopontocerebellar Atrophy; Inherited Olivopontocerebellar Atrophies
Parent terms: is a neurodegenerative disease; is a multiple system atrophy; is a primary cerebellar degeneration
Child terms with annotated genes: spinocerebellar ataxia 2 (2); spinocerebellar ataxia 7 (3); spinocerebellar ataxia 17 (3); X-linked spinocerebellar ataxia 1 (1)
Evidence codes: IAGP association of genotype and phenotype

Associated genes (1):
- APTX (aprataxin): implicated, IAGP PMID:21465257

Further genes annotated to more specific terms (9):
ATXN7L2, ATXN7L1, ATXN2L, ATXN2, TBP, ATP2B3, ATXN7, TBPL2, TBPL1
